Organism: Homo sapiens
Source: Enrichr library Rummagene signatures
Set type: gene sets mined from supplementary tables of open-access papers
Resource: https://rummagene.com/

Labelled down (104):
ZNF598 LMNA SNCA ZNF219 MRTFA USP16 ZNF710 RAB6C TM9SF1 PSMB10 TAF11 GREM2 TRADD SMARCC1 YAP1 SLC9A1 XRCC6 NOTCH3 MAP3K5 NPNT HNRNPAB MORF4L2 KCNH1 HGS OLFM1
MYD88 NFYC VPS72 SMAD1 LMO4 RUVBL2 RPS2 IRF5 NFE2L2 KCNA3 RELA JUN NR1H2 PRLR MECP2 NSD3 POLD4 RAB6D SYT13 PAWR RBM14-RBM4 HIF1A TADA3 MED1 ZNF205
ZNF207 PTPN22 TCIRG1 ZC3H12A RAB2A OVOL1 LSM14A TRAF7 POU6F2 RPS23 SOD2 SMO OTUD7B PRKRA TRPV4 CAVIN1 MTA2 TRIM9 NFKB2 MSX2 WDR5 PRDM16 SMARCB1 RAB11B NR5A2
MAF1 NFKBIL1 SRSF8 NUP85 SEMA3E HMGA1 SMAD6 RAB6A PIWIL2 PINK1 TAPBP TRIM32 SRPK1 SLC16A9 UBA7 PTPN9 TRIM38 HIRA SLC6A17 SHROOM3 RBM14 MMP2 TCF3 NEUROD1 SRSF9
PSMD3 SPPL3 SLC12A7 RUNX1

Gene list: PMC6547541-13059 2019 1713 MOESM2 ESM.xlsx-Betw DN-Unnamed 48
Study: PMC6547541
